Organism: Mus musculus
Source: miEAA, miRWalk GO mature

microRNAs (1):
- mmu-miR-31-5p

microRNA set: GO0009303 rrna transcription
